# branchiootorenal syndrome 1

Organism: Danio rerio
Source: Alliance of Genome Resources disease annotations
Evidence codes: IEA electronic annotation

A branchiootorenal syndrome that has material basis in heterozygous mutation in the EYA1 gene on chromosome 8q13.3.

Associated genes (1):
- eya1 (EYA transcriptional coactivator and phosphatase 1): implicated via orthology, IEA based on EYA1 (Hsa)

Identifier: DOID:0111423
Synonyms: BOR1
Parent terms: is a branchiootorenal syndrome
